# PAN3 (poly(A) specific ribonuclease subunit PAN3)

Organism: Homo sapiens
Source: KEA3, STRING library
Content: functional partners from STRING

Associated proteins (402):
PSMA2, PRKD1, PATJ, RBPMS, MAD2L2, PAN2, METRNL, EIF4G1, CCNH, PIN4, SYNJ2BP, A1BG-AS1, ANGEL1, NOP2, OBSCN, ANKRD12, LRIT1, PRPF40B, UCP2, RBM3, SLIRP, NSUN4, RALY, CCNT2, CNOT1,
SRSF10, TUBE1, NFASC, CCNT1, CNOT6L, MARF1, EDC3, VWA7, HIPK2, NXF5, SLC25A27, PATL1, PABPC1L2A, TUBB6, TUBB8, AGBL4, BTG3, SSR1, LNX2, NANOS2, TNRC6B, ISG20L2, LRRC27, CNOT3, NSUN6,
UBR5, SMG6, CD22, SLC25A14, ZC3H14, CNOT8, CHEK2, NUPR2, CNOT7, UBXN7, TPR, GMCL1, FUBP3, TENT2, REXO1, TUBB2B, SNRPE, DLG5, SSBP3, RNF8, TEKT2, PDZD2, GRIP2, FRMPD2, EIF4A3,
PARN, TEKT1, TUBG2, TOB1, LSM2, RABGAP1L, SLMAP, NSUN3, NAA38, RALYL, MAFIP, USP42, TUBB4A, SSBP2, TUBB1, CD74, SPEG, CHTOP, MAPRE2, HNRNPDL, TUBD1, NXF3, SETD2, PCLO, TUBA3E,
USH2A, EIF4E2, PAIP2B, HELZ, NHERF4, WAC, WDR38, TUBA1C, LMNA, CYTIP, ASF1A, NUCLEOLIN, DDX5, EIF4B, FLT1, ASF1B, BPTF, BOLL, PIGS, ILRUN, SNRPD1, MBTD1, MYSM1, DAZL, NSFL1C,
NCOA5, TNKS2, PBRM1, XRN1, PDZK1, TREX2, DDX17, NXF2B, PABPC1, RIBC2, BCR, TRA2A, VRK3, EGFLAM, EIF4E, HNRNPCL2, PLD4, EIF5A2, TUBAL3, TTN, SMG7, ETV6, CCNC, TREX1, ADCK1,
C7orf25, UCP1, PRRC2C, PUM2, TUBA1A, AFAP1, YJEFN3, TBCD, GRIP1, MYOM1, KSR2, PPL, EIF4H, TEKT5, SPC25, DDX42, FAM20A, TUBA3D, CNOT2, RC3H2, GRID2IP, MAG, WBP4, EIF5A, NACA2,
CNOT6, HIPK1, NUPR1, TUBA4A, BRWD1, BCLAF1, ADCK5, DIDO1, TP53RK, COQ8A, SIRPG, EIF4E1B, PAIP1, WHRN, BTF3L4, NKTR, DDX6, TAF1, LSM6, TAF2, SNRPN, IGSF22, PTPRQ, PLD3, DROSHA,
UBR7, HNRNPA3, BTAF1, SQSTM1, HNRNPLL, DCP1B, HASPIN, TBC1D22A, RNF220, TRIM24, NACC2, SF3B1, TNRC6A, FNDC3B, CFP, REXO4, HNRNPCL1, IGFN1, CCNK, MPRIP, MRPS9, IL16, BCAN, TRIB2, DDX46,
PABPC4, CCNL2, PDZD11, DHRS7B, PIN1, ANGEL2, TFG, ISG20, TCF7L2, NXF2, ZMYND11, HNRNPA0, NUDT8, MACO1, PLD5, NUP98, FLT4, SDK2, SRSF12, COP1, CD101, BTF3, RC3H1, NBR1, GUCY2F,
MYLK, NUP54, CFAP20, AEN, NBAS, EDARADD, USP34, PABPC1L, UBE2Q1, KIAA1958, COG3, PABPC4L, USH1C, HNRNPL, HMCN1, CHRNA1, TRA2B, MED15, SIGLEC1, TUBB2A, LGR5, PDZD7, TUBA8, PABPC1L2B, CIRBP,
NSUN2, ADCK2, UCP3, SENP7, PDE12, PABPN1, ZCRB1, ARID2, HMCN2, EIF5AL1, TNRC6C, CDC14B, RARA, SLC25A11, SCAF11, HNRNPA1, NXF1, HNRNPA1L2, DCP1A, NSD3, TTC14, PPP1CB, RGS22, VCL, WDR90,
NOCT, EIF4A1, STK40, HNRNPD, NHERF1, HNRNPAB, SMG1, CTDP1, MPDZ, IGSF3, PUM1, GOPC, TUBA1B, PAX1, UBE2Q2, LSM5, ARHGAP26, KIF4B, EQTN, BTG1, SLC25A30, GAB1, DICER1, SLC25A10, TUBB8B,
PABPC5, L3MBTL2, LRIT3, BCKDK, KMT2A, SVIL, TIA1, RUFY3, RBM25, UTP14C, SIRPB2, PRPF19, SMG5, HNRNPC, SLC2A13, ROR2, SMCHD1, PASK, DDX20, TUBB, PABPC3, SCYL2, TAMALIN, EDC4, NSUN7,
PTK7, TPM3, PARD3B, NANOS1, LNX1, TEKT4, MYH11, QKI, ARID5B, RNPC3, KSR1, TBL1XR1, TRNAU1AP, SNRPD2, TAF1L, NANOS3, EIF4A2, APPBP2, RBM34, HNRNPA2B1, NSUN5, SNRPB, EIF4E3, PHF12, PARD3,
NUDT7, RBMXL1, CNOT9, CCNL1, ZMYND8, MAD2L1, NIPBL, TUBB4B, SETX, UBE2QL1, LSM10, CFAP20DC, MRPL44, BTG4, OBSL1, BTBD1, TUBG1, NAA25, SNRPD3, CSTF3, CCNQ, NAXE, TEKT3, TUBA3C, PHIP,
NHERF2, PAX9
